# Non-Ketotic Hyperglycinemia

Organism: Homo sapiens
Source: PathWhiz, Enrichment Map gene sets

Genes (24):
- SARS1 (seryl-tRNA synthetase 1)
- ALDH2 (aldehyde dehydrogenase 2 family member)
- ALAS1 (5'-aminolevulinate synthase 1)
- GAMT (guanidinoacetate N-methyltransferase)
- DMGDH (dimethylglycine dehydrogenase)
- DLD (dihydrolipoamide dehydrogenase)
- PHGDH (phosphoglycerate dehydrogenase)
- AMT (aminomethyltransferase)
- SDS (serine dehydratase)
- CTH (cystathionine gamma-lyase)
- PSAT1 (phosphoserine aminotransferase 1)
- GLYCTK (glycerate kinase)
- SHMT1 (serine hydroxymethyltransferase 1)
- MAOA (monoamine oxidase A)
- GARS1 (glycyl-tRNA synthetase 1)
- GNMT (glycine N-methyltransferase)
- SARDH (sarcosine dehydrogenase)
- SHMT2 (serine hydroxymethyltransferase 2)
- GATM (glycine amidinotransferase)
- GCAT (glycine C-acetyltransferase)
- SRR (serine racemase)
- PSPH (phosphoserine phosphatase)
- AGXT (alanine--glyoxylate aminotransferase)
- GLDC (glycine decarboxylase)

Identifier: PW000209
